GO term: positive regulation of cholesterol transport
Species: Macaca mulatta
Database: Gene Ontology annotations
Description: Any process that activates or increases the frequency, rate or extent of the directed movement of cholesterol into, out of or within a cell, or between cells, by means of some agent such as a transporter or pore.
Identifier: GO:0032376
Synonyms: up regulation of cholesterol transport; up-regulation of cholesterol transport; upregulation of cholesterol transport
Parent terms: is a positive regulation of sterol transport; is a regulation of cholesterol transport
Regulates: positively regulates cholesterol transport
Child terms with annotated genes: positive regulation of cholesterol efflux (20); positive regulation of intracellular cholesterol transport (3); positive regulation of reverse cholesterol transport (1); positive regulation of cholesterol import (1)
Aspect: biological process
Evidence codes: IEA electronic annotation

Genes annotated directly: involved in, IEA (7):
- LIPG (lipase G, endothelial type)
- NR1H2 (nuclear receptor subfamily 1 group H member 2)
- ABCA13 (ATP binding cassette subfamily A member 13)
- ABCA12 (ATP binding cassette subfamily A member 12)
- ABCB4 (ATP binding cassette subfamily B member 4)
- CETP (cholesteryl ester transfer protein)
- NR1H3 (nuclear receptor subfamily 1 group H member 3)

Further genes annotated to more specific terms (22):
ZDHHC8, APOE, ABCA3, ABCA1, ABCA8, PON1, ADIPOQ, LDLRAP1, APOA1, TREM2, ABCG4, GPS2, ANXA2, PTCH1, ABCA5, EEPD1, SIRT1, PLTP, ABCG1, SCP2, LOC699486, MPO
